microRNA set: BTN2A3P
Species: Homo sapiens
Database: miEAA, miRTarBase mature

microRNAs (1):
hsa-miR-335-5p
